Organism: Homo sapiens
Source: Harmonizome dataset GO Molecular Function Annotations 2015
Set type: molecular function

Genes (4):
KCNJ1, KCNJ10, KCNJ11, KCNJ8

Set: atp-activated inward rectifier potassium channel activity
Catalysis of the transmembrane transfer of a potassium ion by an inwardly-rectifying voltage-gated channel, where the inward rectification is due to a voltage-dependent block of the channel pore by ATP. An inwardly rectifying current-voltage relation is one where at any given driving force the inward flow of K+ ions exceeds the outward flow for the opposite driving force. (Gene Ontology, GO_0015272)
Link: http://amigo.geneontology.org/amigo/term/GO:0015272
